# transmembrane receptor protein tyrosine kinase activity

Organism: Caenorhabditis elegans
Source: Gene Ontology annotations
Aspect: molecular function
Evidence codes: IBA biological aspect of ancestor; IDA direct assay; IEA electronic annotation; IMP mutant phenotype

Combining with a signal and transmitting the signal from one side of the membrane to the other to initiate a change in cell activity by catalysis of the reaction: ATP + a protein-L-tyrosine = ADP + a protein-L-tyrosine phosphate.

Genes annotated directly (2):
- cam-1 (Tyrosine-protein kinase receptor cam-1): enables, IDA PMID:25029443; IEA; IBA
- svh-2 (Tyrosine-protein kinase receptor svh-2): enables, IMP (has input mlk-1) PMID:22388962; IMP PMID:23072806; IEA; IBA

Genes annotated directly: enables, IEA (7):
igcm-4, scd-2, trk-1, Y47G6A.5, R151.1, ddr-2, daf-2

Genes annotated directly: enables, IEA; IBA (17):
kin-16, W03A5.1, old-2, let-23, F59F5.3, Y50D4B.6, old-1, R09D1.12, hir-1, ver-3, W04G5.10, kin-15, F11E6.8, ver-4, egl-15, vab-1, F09A5.2

Genes annotated directly: enables, IBA (8):
- B0252.1 (Protein kinase domain-containing protein)
- R09D1.13 (Protein kinase domain-containing protein)
- ver-1 (Protein ver-1)
- kin-30 (Protein kinase domain-containing protein)
- flor-1 (Protein kinase domain-containing protein)
- F09G2.1 (Protein kinase domain-containing protein)
- kin-36 (Protein kinase domain-containing protein)
- kin-9 (Protein kinase domain-containing protein)

Shown not to apply (1):
- lin-18 (Inactive tyrosine-protein kinase RYK): enables, IBA

Identifier: GO:0004714
Parent terms: is a protein tyrosine kinase activity; is a transmembrane receptor protein kinase activity
Child terms with annotated genes: ephrin receptor activity (1); epidermal growth factor receptor activity (1); insulin receptor activity (1); insulin-like growth factor receptor activity (1); protein tyrosine kinase collagen receptor activity (1)
